Cell type: Mast cells, Spleen
Species: Homo sapiens
Database: singleCellBase
Papers: Identification of pathogenic TRAIL-expressing innate immune cells during HIV-1 infection in Humanized Mouse by scRNA-Seq
Tissue: Spleen

Markers, PMID 32406872 (2):
TPSAB1, CTSG
